Gene list: OLLsoL(WBbt:0004441)
Species: Caenorhabditis elegans
Database: WormEnrichr library Anatomic Associations WormBase 2018
Set type: genes associated with an anatomical structure

Genes (9):
itx-1 inx-13 inx-12 dpy-31 unc-7 pdfr-1 ptr-10 inx-5 ets-4
